Organism: Homo sapiens
Source: miEAA, GO Annotations indirect mature

microRNAs (532):
hsa-let-7a-3p, hsa-let-7a-5p, hsa-let-7b-3p, hsa-let-7b-5p, hsa-let-7c-3p, hsa-let-7c-5p, hsa-let-7d-3p, hsa-let-7d-5p, hsa-let-7e-5p, hsa-let-7f-1-3p, hsa-let-7f-2-3p, hsa-let-7f-5p, hsa-let-7g-5p, hsa-let-7i-5p, hsa-miR-1-3p, hsa-miR-100-3p, hsa-miR-103a-3p, hsa-miR-106a-5p, hsa-miR-106b-5p, hsa-miR-107, hsa-miR-1183, hsa-miR-1185-1-3p, hsa-miR-1185-2-3p, hsa-miR-1185-5p, hsa-miR-1199-5p,
hsa-miR-1207-5p, hsa-miR-122-5p, hsa-miR-1229-3p, hsa-miR-122b-3p, hsa-miR-122b-5p, hsa-miR-1236-3p, hsa-miR-1238-5p, hsa-miR-124-5p, hsa-miR-1244, hsa-miR-1246, hsa-miR-1247-5p, hsa-miR-1252-3p, hsa-miR-125a-5p, hsa-miR-125b-5p, hsa-miR-1260b, hsa-miR-1265, hsa-miR-1267, hsa-miR-1271-5p, hsa-miR-1273h-5p, hsa-miR-1277-5p, hsa-miR-1285-3p, hsa-miR-1288-5p, hsa-miR-129-5p, hsa-miR-1301-3p, hsa-miR-1303,
hsa-miR-130a-5p, hsa-miR-1343-5p, hsa-miR-135a-5p, hsa-miR-135b-5p, hsa-miR-137-3p, hsa-miR-138-5p, hsa-miR-140-3p, hsa-miR-141-3p, hsa-miR-142-3p, hsa-miR-146a-5p, hsa-miR-148a-3p, hsa-miR-148a-5p, hsa-miR-148b-3p, hsa-miR-149-3p, hsa-miR-152-3p, hsa-miR-153-3p, hsa-miR-1537-5p, hsa-miR-155-5p, hsa-miR-15a-5p, hsa-miR-15b-5p, hsa-miR-16-5p, hsa-miR-17-5p, hsa-miR-181a-5p, hsa-miR-182-5p, hsa-miR-1827,
hsa-miR-183-5p, hsa-miR-185-5p, hsa-miR-186-3p, hsa-miR-186-5p, hsa-miR-187-5p, hsa-miR-18a-3p, hsa-miR-1909-3p, hsa-miR-1909-5p, hsa-miR-190a-3p, hsa-miR-190a-5p, hsa-miR-1910-3p, hsa-miR-1915-3p, hsa-miR-192-3p, hsa-miR-192-5p, hsa-miR-193b-3p, hsa-miR-194-5p, hsa-miR-195-5p, hsa-miR-196a-5p, hsa-miR-196b-5p, hsa-miR-199a-3p, hsa-miR-199b-3p, hsa-miR-200a-3p, hsa-miR-200b-3p, hsa-miR-200c-3p, hsa-miR-202-3p,
hsa-miR-203a-5p, hsa-miR-205-5p, hsa-miR-208a-3p, hsa-miR-208b-3p, hsa-miR-20a-5p, hsa-miR-20b-5p, hsa-miR-21-3p, hsa-miR-21-5p, hsa-miR-210-3p, hsa-miR-2114-3p, hsa-miR-215-3p, hsa-miR-215-5p, hsa-miR-218-5p, hsa-miR-219b-5p, hsa-miR-221-3p, hsa-miR-221-5p, hsa-miR-222-3p, hsa-miR-222-5p, hsa-miR-223-5p, hsa-miR-2277-3p, hsa-miR-2278, hsa-miR-2355-3p, hsa-miR-2355-5p, hsa-miR-23a-3p, hsa-miR-23b-3p,
hsa-miR-23b-5p, hsa-miR-23c, hsa-miR-24-3p, hsa-miR-26a-5p, hsa-miR-26b-5p, hsa-miR-27a-3p, hsa-miR-27a-5p, hsa-miR-27b-3p, hsa-miR-297, hsa-miR-29a-3p, hsa-miR-29a-5p, hsa-miR-302c-3p, hsa-miR-302f, hsa-miR-3064-3p, hsa-miR-30a-3p, hsa-miR-30a-5p, hsa-miR-30b-3p, hsa-miR-30b-5p, hsa-miR-30c-5p, hsa-miR-30d-3p, hsa-miR-30d-5p, hsa-miR-30e-3p, hsa-miR-30e-5p, hsa-miR-31-5p, hsa-miR-3116,
hsa-miR-3120-3p, hsa-miR-3120-5p, hsa-miR-3125, hsa-miR-3126-5p, hsa-miR-3127-3p, hsa-miR-3129-5p, hsa-miR-3140-3p, hsa-miR-3147, hsa-miR-3148, hsa-miR-3150a-3p, hsa-miR-3150b-3p, hsa-miR-3157-3p, hsa-miR-3175, hsa-miR-3176, hsa-miR-3177-5p, hsa-miR-3180-5p, hsa-miR-3187-3p, hsa-miR-3187-5p, hsa-miR-3189-3p, hsa-miR-3189-5p, hsa-miR-3190-5p, hsa-miR-3192-5p, hsa-miR-3194-5p, hsa-miR-32-3p, hsa-miR-3201,
hsa-miR-320a-3p, hsa-miR-323a-3p, hsa-miR-329-5p, hsa-miR-330-3p, hsa-miR-331-5p, hsa-miR-335-3p, hsa-miR-335-5p, hsa-miR-338-5p, hsa-miR-33b-3p, hsa-miR-345-3p, hsa-miR-34a-3p, hsa-miR-34a-5p, hsa-miR-34b-5p, hsa-miR-34c-3p, hsa-miR-34c-5p, hsa-miR-3529-5p, hsa-miR-3605-5p, hsa-miR-3611, hsa-miR-3613-3p, hsa-miR-3616-3p, hsa-miR-3617-5p, hsa-miR-3620-3p, hsa-miR-3646, hsa-miR-3652, hsa-miR-3658,
hsa-miR-3659, hsa-miR-3662, hsa-miR-367-5p, hsa-miR-3677-5p, hsa-miR-3679-5p, hsa-miR-3688-5p, hsa-miR-3689a-3p, hsa-miR-3689a-5p, hsa-miR-3689b-3p, hsa-miR-3689b-5p, hsa-miR-3689c, hsa-miR-3689e, hsa-miR-3689f, hsa-miR-371a-3p, hsa-miR-372-3p, hsa-miR-373-3p, hsa-miR-374a-3p, hsa-miR-378b, hsa-miR-379-5p, hsa-miR-3912-5p, hsa-miR-3916, hsa-miR-3919, hsa-miR-3922-3p, hsa-miR-3922-5p, hsa-miR-3924,
hsa-miR-3925-5p, hsa-miR-412-3p, hsa-miR-421, hsa-miR-424-5p, hsa-miR-4252, hsa-miR-4255, hsa-miR-4257, hsa-miR-4261, hsa-miR-4276, hsa-miR-4279, hsa-miR-4280, hsa-miR-4282, hsa-miR-4287, hsa-miR-429, hsa-miR-4290, hsa-miR-4292, hsa-miR-4302, hsa-miR-4303, hsa-miR-4306, hsa-miR-4308, hsa-miR-4310, hsa-miR-4319, hsa-miR-4421, hsa-miR-4424, hsa-miR-4430,
hsa-miR-4432, hsa-miR-4436b-3p, hsa-miR-4436b-5p, hsa-miR-4438, hsa-miR-4446-3p, hsa-miR-4451, hsa-miR-4458, hsa-miR-4463, hsa-miR-4464, hsa-miR-4467, hsa-miR-448, hsa-miR-4495, hsa-miR-4496, hsa-miR-449a, hsa-miR-449b-5p, hsa-miR-4500, hsa-miR-4505, hsa-miR-4512, hsa-miR-452-5p, hsa-miR-4521, hsa-miR-4529-5p, hsa-miR-455-3p, hsa-miR-455-5p, hsa-miR-4632-5p, hsa-miR-4644,
hsa-miR-4646-3p, hsa-miR-4650-3p, hsa-miR-4650-5p, hsa-miR-4652-3p, hsa-miR-4658, hsa-miR-466, hsa-miR-4667-5p, hsa-miR-4668-3p, hsa-miR-4668-5p, hsa-miR-4670-3p, hsa-miR-4672, hsa-miR-4675, hsa-miR-4676-3p, hsa-miR-4676-5p, hsa-miR-4685-3p, hsa-miR-4685-5p, hsa-miR-4698, hsa-miR-4700-3p, hsa-miR-4700-5p, hsa-miR-4704-3p, hsa-miR-4711-3p, hsa-miR-4715-3p, hsa-miR-4716-3p, hsa-miR-4716-5p, hsa-miR-4717-5p,
hsa-miR-4720-3p, hsa-miR-4723-5p, hsa-miR-4727-5p, hsa-miR-4728-5p, hsa-miR-4729, hsa-miR-4735-5p, hsa-miR-4736, hsa-miR-4741, hsa-miR-4742-5p, hsa-miR-4743-3p, hsa-miR-4748, hsa-miR-4753-3p, hsa-miR-4753-5p, hsa-miR-4758-3p, hsa-miR-4758-5p, hsa-miR-4760-3p, hsa-miR-4763-3p, hsa-miR-4768-5p, hsa-miR-4769-3p, hsa-miR-4773, hsa-miR-4784, hsa-miR-4789-5p, hsa-miR-4791, hsa-miR-4804-3p, hsa-miR-483-3p,
hsa-miR-484, hsa-miR-493-3p, hsa-miR-493-5p, hsa-miR-495-5p, hsa-miR-497-5p, hsa-miR-498-5p, hsa-miR-499a-5p, hsa-miR-5007-5p, hsa-miR-5008-3p, hsa-miR-501-5p, hsa-miR-5011-3p, hsa-miR-5011-5p, hsa-miR-504-3p, hsa-miR-505-3p, hsa-miR-506-5p, hsa-miR-5088-3p, hsa-miR-511-3p, hsa-miR-513a-5p, hsa-miR-513b-3p, hsa-miR-515-3p, hsa-miR-515-5p, hsa-miR-5189-5p, hsa-miR-5191, hsa-miR-519a-3p, hsa-miR-519b-3p,
hsa-miR-519c-3p, hsa-miR-519d-3p, hsa-miR-519e-3p, hsa-miR-519e-5p, hsa-miR-520a-5p, hsa-miR-520c-3p, hsa-miR-520f-3p, hsa-miR-525-5p, hsa-miR-526b-3p, hsa-miR-541-5p, hsa-miR-545-3p, hsa-miR-548a-3p, hsa-miR-548ac, hsa-miR-548ae-3p, hsa-miR-548ag, hsa-miR-548ah-3p, hsa-miR-548ai, hsa-miR-548aj-3p, hsa-miR-548am-3p, hsa-miR-548aq-3p, hsa-miR-548ar-3p, hsa-miR-548az-3p, hsa-miR-548ba, hsa-miR-548bb-3p, hsa-miR-548c-3p,
hsa-miR-548d-3p, hsa-miR-548e-3p, hsa-miR-548f-3p, hsa-miR-548h-3p, hsa-miR-548j-3p, hsa-miR-548m, hsa-miR-548q, hsa-miR-548v, hsa-miR-548x-3p, hsa-miR-548z, hsa-miR-556-3p, hsa-miR-5580-3p, hsa-miR-5581-3p, hsa-miR-5582-3p, hsa-miR-5587-5p, hsa-miR-561-3p, hsa-miR-567, hsa-miR-5694, hsa-miR-5696, hsa-miR-5698, hsa-miR-5699-3p, hsa-miR-5699-5p, hsa-miR-570-3p, hsa-miR-570-5p, hsa-miR-5701,
hsa-miR-574-5p, hsa-miR-575, hsa-miR-577, hsa-miR-5787, hsa-miR-582-3p, hsa-miR-590-3p, hsa-miR-593-5p, hsa-miR-6077, hsa-miR-6079, hsa-miR-612, hsa-miR-6124, hsa-miR-615-3p, hsa-miR-627-3p, hsa-miR-628-3p, hsa-miR-635, hsa-miR-641, hsa-miR-6501-3p, hsa-miR-6501-5p, hsa-miR-6509-5p, hsa-miR-651-3p, hsa-miR-6511a-3p, hsa-miR-6511a-5p, hsa-miR-6511b-3p, hsa-miR-6515-3p, hsa-miR-6516-3p,
hsa-miR-657, hsa-miR-661, hsa-miR-663a, hsa-miR-6721-5p, hsa-miR-6722-3p, hsa-miR-6734-3p, hsa-miR-6735-5p, hsa-miR-6737-3p, hsa-miR-6748-3p, hsa-miR-6751-3p, hsa-miR-6753-3p, hsa-miR-6754-3p, hsa-miR-6756-3p, hsa-miR-6757-3p, hsa-miR-6763-5p, hsa-miR-6764-5p, hsa-miR-6765-3p, hsa-miR-6768-3p, hsa-miR-6768-5p, hsa-miR-6770-3p, hsa-miR-6773-3p, hsa-miR-6774-5p, hsa-miR-6777-3p, hsa-miR-6778-3p, hsa-miR-6779-5p,
hsa-miR-6780a-3p, hsa-miR-6780a-5p, hsa-miR-6784-3p, hsa-miR-6785-5p, hsa-miR-6790-5p, hsa-miR-6791-5p, hsa-miR-6793-3p, hsa-miR-6794-5p, hsa-miR-6798-5p, hsa-miR-6799-5p, hsa-miR-6807-5p, hsa-miR-6809-3p, hsa-miR-6817-5p, hsa-miR-6819-3p, hsa-miR-6823-3p, hsa-miR-6825-5p, hsa-miR-6826-3p, hsa-miR-6832-5p, hsa-miR-6833-3p, hsa-miR-6835-3p, hsa-miR-6837-3p, hsa-miR-6837-5p, hsa-miR-6838-5p, hsa-miR-6842-3p, hsa-miR-6843-3p,
hsa-miR-6847-3p, hsa-miR-6848-3p, hsa-miR-6849-3p, hsa-miR-6858-3p, hsa-miR-6859-5p, hsa-miR-6860, hsa-miR-6862-3p, hsa-miR-6866-5p, hsa-miR-6867-5p, hsa-miR-6870-5p, hsa-miR-6872-3p, hsa-miR-6873-5p, hsa-miR-6875-5p, hsa-miR-6877-3p, hsa-miR-6879-5p, hsa-miR-6883-5p, hsa-miR-6888-3p, hsa-miR-6889-3p, hsa-miR-7-5p, hsa-miR-7106-5p, hsa-miR-7107-3p, hsa-miR-7109-5p, hsa-miR-7111-5p, hsa-miR-7113-3p, hsa-miR-7150,
hsa-miR-7151-3p, hsa-miR-7151-5p, hsa-miR-7157-3p, hsa-miR-7157-5p, hsa-miR-7162-3p, hsa-miR-744-5p, hsa-miR-765, hsa-miR-7843-5p, hsa-miR-7845-5p, hsa-miR-7849-3p, hsa-miR-7852-3p, hsa-miR-7854-3p, hsa-miR-8060, hsa-miR-8063, hsa-miR-8064, hsa-miR-8084, hsa-miR-8087, hsa-miR-8089, hsa-miR-8485, hsa-miR-873-5p, hsa-miR-874-3p, hsa-miR-875-3p, hsa-miR-877-5p, hsa-miR-892c-3p, hsa-miR-9-5p,
hsa-miR-92a-3p, hsa-miR-93-5p, hsa-miR-936, hsa-miR-939-5p, hsa-miR-96-5p, hsa-miR-98-3p, hsa-miR-98-5p

microRNA set: positive regulation of cell death (GO:0010942)
